Organism: Homo sapiens
Source: Enrichr library GO Biological Process 2026
Set type: genes annotated to a Gene Ontology biological process
Resource: http://www.geneontology.org/

Genes (19):
ACVR1C, ARHGDIB, ASTL, CALR, DUSP1, EPPIN, GJA1, IGF1, NKX3-1, NODAL, NPPC, PAEP, SEMG1, SPINK13, SULF1, TIMP1, WEE2, ZP3, ZP4

Gene set: Negative Regulation of Reproductive Process (GO:2000242)
